GO term: chondrocyte proliferation
Species: Macaca mulatta
Database: Gene Ontology annotations
Description: The multiplication or reproduction of chondrocytes by cell division, resulting in the expansion of their population. A chondrocyte is a polymorphic cell that forms cartilage.
Identifier: GO:0035988
Synonyms: cartilage cell proliferation; chondrocyte cell proliferation
Parent terms: is a cell population proliferation
Aspect: biological process
Evidence codes: IEA electronic annotation; ISS sequence or structural similarity

Genes annotated directly (1):
- HMGA2 (high mobility group AT-hook 2): involved in, ISS

Genes annotated directly: involved in, IEA (4):
- MUSTN1 (musculoskeletal, embryonic nuclear protein 1)
- SLC26A2 (solute carrier family 26 member 2)
- STIMATE (STIM activating enhancer)
- NPR2 (natriuretic peptide receptor 2)
